# organism hypertonic lethality increased WBPhenotype:0001751

Organism: Caenorhabditis elegans
Source: WormEnrichr library RNAi Phenotypes WormBase 2018
Set type: genes associated with a phenotype

Genes (54):
- acs-1 (Medium-chain acyl-CoA ligase ACSF2, mitochondrial)
- bli-5 (Kunitz-type protein bli-5)
- bus-24 (Post-GPI attachment to proteins factor 2-like)
- cdc-48.2 (Transitional endoplasmic reticulum ATPase homolog 2)
- col-88 (Nematode cuticle collagen N-terminal domain-containing protein)
- ctsa-1.2 (Serine carboxypeptidase ctsa-1.2)
- cua-1 (P-type Cu(+) transporter)
- edg-1 (Protein edg-1)
- ept-1 (EthanolaminePhosphoTransferase 1 homolog)
- F52C6.3 (Ubiquitin-like domain-containing protein)
- F52C6.4 (Ubiquitin-like domain-containing protein)
- F59C12.3 (Angiomotin_C domain-containing protein)
- fbn-1 (EGF-like domain-containing protein)
- gei-4 (BZIP domain-containing protein)
- gfi-2 (ANK_REP_REGION domain-containing protein)
- glf-1 (Amine oxidase domain-containing protein)
- gsk-3 (Glycogen synthase kinase-3)
- hgrs-1 (Hepatocyte growth factor-regulated tyrosine kinase substrate)
- his-30 (Histone H2A)
- his-31 (Histone H4)
- his-33 (Histone H2A)
- his-43 (Histone H2A)
- his-47 (Histone H2A)
- his-51 (Histone H2A)
- his-53 (Histone H2A)
- his-57 (Histone H2A)
- his-61 (Histone H2A)
- his-65 (Histone H2A)
- his-68 (Histone H2A)
- irld-55 (Receptor L-domain domain-containing protein)
- mdt-6 (Mediator of RNA polymerase II transcription subunit 6)
- nhr-67 (Nuclear hormone receptor family member nhr-67)
- pals-17 (Protein containing ALS2cr12 (ALS2CR12) signature)
- pas-6 (Proteasome subunit alpha type-1)
- pas-7 (Proteasome subunit alpha type-3)
- pbs-3 (Proteasome subunit beta type-3)
- pbs-7 (Proteasome subunit beta)
- rpn-3 (26S proteasome non-ATPase regulatory subunit 3)
- rpn-7 (26S proteasome non-ATPase regulatory subunit 6)
- rpn-8 (26S proteasome non-ATPase regulatory subunit 7)
- snrp-200 (U5 small nuclear ribonucleoprotein 200 kDa helicase)
- spe-5 (V-type proton ATPase subunit B 2)
- srbc-21 (Serpentine Receptor, class BC (Class B-like))
- str-176 (MFS domain-containing protein;Major facilitator superfamily (MFS) profile domain-containing protein)
- unc-32 (V-type proton ATPase 116 kDa subunit a 1)
- vha-13 (V-type proton ATPase catalytic subunit A)
- vha-15 (putative V-type proton ATPase subunit H 2)
- vha-2 (V-type proton ATPase 16 kDa proteolipid subunit c 3)
- vha-3 (V-type proton ATPase 16 kDa proteolipid subunit 2/3)
- vha-4 (V-type proton ATPase 21 kDa proteolipid subunit c'')
- vha-8 (V-type proton ATPase subunit E)
- vps-4 (vesicle-fusing ATPase)
- Y57E12AL.6 (uncharacterized protein)
- Y61A9LA.1 (Major facilitator superfamily (MFS) profile domain-containing protein)
